congenital myasthenic syndrome 16
Danio rerio, Alliance of Genome Resources disease annotations

A congenital myasthenic syndrome that has material basis in heterozygous or homozygous mutation in the SCN4A gene on chromosome 17q23.

Identifier: DOID:0110682
Synonyms: CMS16; congenital myasthenic syndrome, acetazolamide-responsive; myasthenic syndrome due to mutation in SCN4A
Parent terms: is a autosomal recessive disease; is a congenital myasthenic syndrome
Evidence codes: IEA electronic annotation

Associated genes (2):
- scn4aa (sodium channel, voltage-gated, type IV, alpha, a): implicated via orthology, IEA based on SCN4A (Hsa)
- scn4ab (sodium channel, voltage-gated, type IV, alpha, b): implicated via orthology, IEA based on SCN4A (Hsa)
